Dipeptidyl peptidase 4 (DPP-4)
Therapeutic Target Database, successful target

Gene: DPP4
Synonyms: Tcell activation antigen CD26; TP103; T-cell activation antigen CD26; Dipeptidyl peptidase IV; Dipeptidyl peptidase 4 soluble form; DPP-IV; DPP IV; DPP 4; CD26; Adenosine deaminase complexing protein-2; Adenosine deaminase complexing protein 2; ADCP2; ADCP-2; ADABP
Class: Peptidase
EC number: EC 3.4.14.5
Function: Acts as a positive regulator of T-cell coactivation, by binding at least ADA, CAV1, IGF2R, and PTPRC. Its binding to CAV1 and CARD11 induces T-cell proliferation and NF-kappa-B activation in a T-cell receptor/CD3-dependent manner. Its interaction with ADA also regulates lymphocyte-epithelial cell adhesion. In association with FAP is involved in the pericellular proteolysis of the extracellular matrix (ECM), the migration and invasion of endothelial cells into the ECM. May be involved in the promotion of lymphatic endothelial cells adhesion, migration and tube formation. When overexpressed, enhanced cell proliferation, a process inhibited by GPC3. Acts also as a serine exopeptidase with a dipeptidyl peptidase activity that regulates various physiological processes by cleaving peptides in the circulation, including many chemokines, mitogenic growth factors, neuropeptides and peptide hormones. Removes N-terminal dipeptides sequentially from polypeptides having unsubstituted N-termini provided that the penultimate residue is proline. Cell surface glycoprotein receptor involved in the costimulatory signal essential for T-cell receptor (TCR)-mediated T-cell activation.

Drugs by highest clinical status
Approved: Linagliptin (inhibitor); Kombiglyze XR/Komboglyze FDC (modulator); Saxagliptin (inhibitor); Vildagliptin (inhibitor); Alogliptin (inhibitor); Anagliptin (modulator); Sitagliptin (inhibitor); Dapagliflozin Propanediol; Saxagliptin Hydrochloride (modulator)
Phase 3: LC-150444 (inhibitor); Dutogliptin (inhibitor); MK-3102 (modulator); SYR-472 (inhibitor); SAND-26; IDDBCP161883 (inhibitor); Gemigliptin (inhibitor); SaxaDapa FDC (modulator)
Phase 2/3: Denagliptin (inhibitor)
Phase 2: KRP-104 (modulator); Melogliptin (inhibitor); PF-00734200 (modulator); P32/98 (inhibitor); IP10 C8 (modulator)
Phase 1/2: YSCMA
Phase 1: REC-01 (inhibitor); DA-1229 (inhibitor); Teneligliptin (modulator); ZYDPLA 1 (inhibitor); ARI-2243 (modulator)
Patented: Triazole piperazine derivative 1 (inhibitor); PMID25482888-Compound-13 (inhibitor); PMID25482888-Compound-15 (inhibitor); Imidazo cyclohexylamine derivative 1 (inhibitor); Beta-phe compound 2 (inhibitor); Pyrimidine derivative 33 (inhibitor); Imidazo cyclohexylamine derivative 3 (inhibitor); Peptide analog 49 (inhibitor); PMID25482888-Compound-21 (inhibitor); Quinazoline derivative 1 (inhibitor); Peptide analog 48 (inhibitor); PMID25482888-Compound-16 (inhibitor); PMID25482888-Compound-52 (inhibitor); Aminopiperidine derivative 2 (inhibitor); Pyrimidine derivative 31 (inhibitor); PMID25482888-Compound-34 (inhibitor); Aminopiperidine derivative 1 (inhibitor); Peptide analog 45 (inhibitor); PMID25482888-Compound-37 (inhibitor); Peptide analog 50 (inhibitor); Pyrimidine derivative 32 (inhibitor); Tricyclic heterocycle derivative 6 (inhibitor); Peptide analog 46 (inhibitor); PMID25482888-Compound-14 (inhibitor); Pyrrolo[1,2-f]triazine derivative 2 (inhibitor); PMID25482888-Compound-71 (inhibitor); PMID25482888-Compound-17 (inhibitor); Beta-phe compound 3 (inhibitor); PMID25482888-Compound-69 (inhibitor); Peptide analog 51 (inhibitor); Pyrimidinedione derivative 1 (inhibitor); PMID25482888-Compound-6 (inhibitor); Xanthine/amino piperidine compound 1 (inhibitor); PMID25482888-Compound-50 (inhibitor); PMID25482888-Compound-18 (inhibitor); Imidazo cyclohexylamine derivative 2 (inhibitor); PMID25482888-Compound-12 (inhibitor); PMID25482888-Compound-11 (inhibitor); Xanthine derivative 1 (inhibitor); Triazolo-pyrimidinedione derivative 2 (inhibitor); Pyrrolo[1,2-f]triazine derivative 1 (inhibitor); PMID25482888-Compound-72 (inhibitor); Triazolo-pyrimidinedione derivative 1 (inhibitor); Peptide analog 44 (inhibitor); Pyrimidine derivative 30 (inhibitor); PMID25482888-Compound-70 (inhibitor); PMID25482888-Compound-56 (inhibitor); Imidazo pyridine derivative 2 (inhibitor); Beta-phe compound 1 (inhibitor); Peptide analog 47 (inhibitor); Dihydropyrrolopyrazole derivative 1 (inhibitor); PMID25482888-Compound-38 (inhibitor); Thiomorpholine derivative 1 (inhibitor); Thiomorpholine derivative 2 (inhibitor)
Discontinued in Phase 2: NVP-DPP728 (inhibitor); R-1438 (inhibitor); PSN-9301 (inhibitor); ALS 2-0426 (inhibitor); TA-6666 (inhibitor)
Discontinued in Phase 1: ABT-279 (inhibitor); TAK-100 (inhibitor); SSR-162369 (inhibitor)
Preclinical: LY-2463665 (inhibitor); ASP8497 (inhibitor); ER-319711-15 (inhibitor); PT630
Terminated: PT-630 (modulator); DSP-7238 (inhibitor)
Investigative: (2-(2-chlorophenyl)pyridin-3-yl)methanamine (inhibitor); 3-butyl-1-(naphthalen-1-yl)piperidin-4-amine (inhibitor); EMC-0901 (inhibitor); D-Val-L-boroPro (inhibitor); BPI-711001 (inhibitor); 4-(2,4-dichlorophenyl)-1-tosylpyrrolidin-3-amine (inhibitor); 2-(2-chlorophenyl)-2-morpholinoethanamine (inhibitor); Diisopropylphosphono Group (inhibitor); (R)-1-(2-aminoacetyl)pyrrolidin-2-ylboronic acid (inhibitor); ABT-341 (inhibitor); KR-62436 (inhibitor); Retagliptin (inhibitor); (+/-)-6-(2-chlorophenyl)cyclohex-3-enamine (inhibitor); PK-44 (inhibitor); FE 999011 (inhibitor); 1-benzyl-4-(2,4-dichlorophenyl)pyrrolidin-3-amine (inhibitor); C-(2'-Chloro-biphenyl-2-yl)-methylamine (inhibitor); 4-(2,4-dichlorophenyl)-1-phenylpyrrolidin-3-amine (inhibitor); (1R,2S)-1,2-diphenylethane-1,2-diamine (inhibitor); (S)-pyrrolidin-1-yl(pyrrolidin-2-yl)methanone (inhibitor); (2s)-Pyrrolidin-2-Ylmethylamine (inhibitor); (3S,4R)-3-butyl-1-phenylpiperidin-4-amine (inhibitor); 1-biphenyl-2-ylmethanamine (inhibitor); L-Val-L-boroPro (inhibitor); Iodo-Phenylalanine (inhibitor); DB-160 (inhibitor); L-Ala-L-boroPro (inhibitor); 1-benzhydryl-3-butylpiperidin-4-amine (inhibitor); D-420720 (inhibitor); (S)-2-Amino-1-thiazolidin-3-yl-propane-1-thione (inhibitor); 2-Amino-3-Methyl-1-Pyrrolidin-1-Yl-Butan-1-One (inhibitor); N-isoleucylthiazolidine (inhibitor); DIPROTIN A (inhibitor); ASC-201 (inhibitor); (5-phenyl-3H-benzo[d]imidazol-4-yl)methanamine (inhibitor); (S)-2-Amino-1-azetidin-1-yl-2-cyclohexyl-ethanone (inhibitor); (1R,2R)-1,2-diphenylethane-1,2-diamine (inhibitor); 4-iodophenyl-alaninyl-(S)-2-cyano-pyrrolidine (inhibitor); (S)-pyrrolidin-2-yl(thiazolidin-3-yl)methanone (inhibitor); Cyclohexylglycine-(2S)-cyanopyrrolidine (inhibitor); E-3024 (modulator); (1-phenylcyclopentyl)methanamine (inhibitor); (2-chloro-6-phenoxyphenyl)methanamine (inhibitor); N4-(4-chlorobenzyl)-2,4-diaminobutanoylpiperidine (inhibitor); PMID20684603C24dd (inhibitor); Fucose (inhibitor); Alpha-D-Mannose (inhibitor)
